Organism: Homo sapiens
Source: ChEA3 tissue library, hematopoietic
Content: genes co-expressed with the factor in samples of this tissue

Co-expressed genes (300):
TWIST2, TIMP2, RGMB, LRP3, KCNMA1, VEGFC, NDST1, BTN1A1, ARAP3, CAVIN1, NCF2, QSOX1, RND3, TP53I11, HOXC10, SCARF2, GNG12, SIRPD, UBTD1, BASP1, SLIT2, APOBEC3AP1, MYOF, CCN1, LPAR1,
SPOCK1, SIRPA, AMOTL2, CYP26A1, S100A11, RP4-576H24.2, FCGR2A, LTBP2, WLS, ZCCHC24, LASP1, AC008522.1, ACTN1, SIRPB1, FSTL1, MNDA, NHS, SERPINE2, VCAN, ANPEP, THY1, FKBP10, TLR8, PLPPR2, B3GNT3,
MRC2, FN1, COL1A2, PKM, ANXA2, LRP1, LRRC15, SHC1, OAS3, EFEMP2, ADM, MRGPRF, DDR2, RP11-143E21.1, CD248, TLR4, SERPINA1, FOXA2, RCN3, CKAP4, PDGFRB, CLIC4, IQCJ-SCHIP1, MMP14, PEA15,
PSAP, FBN1, FAP, NFE2L1, LOXL1, IGF2R, TGFBI, APP, LRRK2, TBC1D2, ERRFI1, LIPN, ITGB1, COPZ2, NIBAN2, ISLR, LAMC1, SLC1A1, MYO1B, TFPI2, SMARCD3, IGFBP6, PLPP3, CTSB, IGFBP3,
ADAMTS1, MXRA8, ANXA5, GPC1, NT5E, CAV1, SERPINE1, EXT1, LOX, WNT5B, ADAMTS5, FST, FOXS1, MCEMP1, SH3BP5L, GAS6, SPARC, HDLBP, LRRC38, OR52K3P, MEDAG, WDFY3, COL5A1, PLEC, DNAJC5,
KCTD12, CDC42BPB, ANGPTL2, RAB11FIP5, AP000322.53, CH507-396I9.3, GNAI2, COL3A1, PXN, CAPN2, GLIS2, PCOLCE, MYH9, SERPINH1, FNDC4, PRKACA, MMP3, BDKRB2, RP11-815J4.7, FZD1, LURAP1L, EXOC3L1, COL1A1, ITM2B, SIX2,
SNX7, ZBTB47, LAMP1, PRDX1, RPS6KA2, TIMP1, SEPTIN10, COL5A2, SH3PXD2B, SEMA3F, FOXD1, HTRA1, MMP2, FCGR1BP, TBX15, TEAD1, PLOD1, SLC16A3, CEMIP, CD151, ARMCX2, FLNA, AQP9, FCN1, CAVIN3,
B3GNT9, ITGB5, CCM2L, SLC39A7, CTSS, FPR1, CDC50A, EPAS1, CLMP, LRRC4, CD93, VASN, P2RY13, EMILIN1, STC2, C3AR1, NACC1, BGN, PCDH18, CEP170B, CYBB, CRTAP, CCN4, COL6A1, ZBTB7B,
RAB5C, EFHD2, P4HB, LGALS1, CRLF1, PPP1R3C, EFEMP1, TLR2, CD68, WNT5A, FGR, ZYX, LOXL2, SMPDL3A, VNN2, PLBD1, SEC61A1, WDR1, KIRREL1, PILRA, KDELR2, SCARA3, TNC, CRABP2, COL16A1,
CDH11, NLGN2, ADGRE3, NRG1, LYZ, SLC6A6, TP73, DKK3, FYB1, EPB41L1, WAS, PDLIM4, VASP, PCBP4, PFN2, PLAU, TRNP1, CHPF, PDLIM7, ALPL, LAMB2, SYDE1, ARRB2, IQGAP1, ANTXR1,
IL1R1, GREM1, NLRC4, FPR2, SORCS2, TPM2, NTM, MSN, GLT1D1, TRIOBP, TSPAN4, COTL1, IFNWP19, TMEM171, STC1, TMEM47, PTX3, PPP1R9B, THBS2, MARK2, HOXD8, CCR1, TBX18, TNFRSF12A, ITGBL1,
PFN1, ZNF503, PGAM1, GASK1B, NACC2, KCTD17, PRRX1, PRKCD, CDA, SYT7, FIBIN, GRINA, MYO7A, SGCD, EVI2B, DAB2IP, CCND1, RP11-73M18.2, CNOT12, ARHGEF10L, GLI3, VEGFA, BST1, TPBG, COL12A1

Transcription factor: TSHZ3 (teashirt zinc finger homeobox 3)
